male gonad development
Caenorhabditis elegans, Gene Ontology annotations

The process whose specific outcome is the progression of the male gonad over time, from its formation to the mature structure.

Identifier: GO:0008584
Synonyms: testicular development; testis development
Parent terms: is a gonad development; part of development of primary male sexual characteristics
Aspect: biological process
Evidence codes: IGI genetic interaction; IMP mutant phenotype

Genes annotated directly (6):
- cdk-4 (Cyclin-dependent kinase 4 homolog): involved in, IGI with cyd-1 PMID:16198291
- cyd-1 (G1/S-specific cyclin-D): involved in, IMP PMID:16198291
- lin-9 (Protein lin-9): involved in, IMP PMID:10974557
- ten-1 (EGF-like domain-containing protein;Teneurin-1;Tox-GHH domain-containing protein): involved in, IMP PMID:15936327
- sys-1 (Beta-catenin homolog sys-1): involved in, IMP PMID:11161562
- fkh-6 (Forkhead transcription factor fkh-6): involved in, IMP PMID:14993191
